Organism: Homo sapiens
Source: Human Phenotype Ontology gene annotations

Genes with this phenotype in their diseases (14):
- MITF (melanocyte inducing transcription factor): Waardenburg syndrome type 2 (ORPHA:895, frequent); Waardenburg syndrome type 2A (OMIM:193510, 3/8); Waardenburg-Shah syndrome (ORPHA:897, very frequent)
- PAX3 (paired box 3): Waardenburg syndrome type 1 (ORPHA:894, very frequent); Waardenburg syndrome type 1 (OMIM:193500, 3/8); Waardenburg syndrome type 3 (OMIM:148820)
- KIT (KIT proto-oncogene, receptor tyrosine kinase): piebaldism (OMIM:172800); Piebaldism (ORPHA:2884, very frequent)
- SNAI2 (snail family transcriptional repressor 2): Waardenburg syndrome type 2 (ORPHA:895, frequent); Piebaldism (ORPHA:2884, very frequent)
- TERT (telomerase reverse transcriptase): dyskeratosis congenita, autosomal dominant 2 (OMIM:613989, 2/6)
- LMNA (lamin A/C): Atypical Werner syndrome (ORPHA:79474, very frequent)
- SOX10 (SRY-box transcription factor 10): Waardenburg syndrome type 2 (ORPHA:895, frequent); Peripheral demyelinating neuropathy-central dysmyelinating leukodystrophy-Waardenburg syndrome-Hirschsprung disease (ORPHA:163746, frequent); Waardenburg syndrome type 4C (OMIM:613266); 3 more
- PEPD (peptidase D): Prolidase deficiency (ORPHA:742, frequent)
- EDNRB (endothelin receptor type B): Waardenburg syndrome type 2 (ORPHA:895, frequent); Waardenburg syndrome type 4A (OMIM:277580); Waardenburg-Shah syndrome (ORPHA:897, very frequent)
- KITLG (KIT ligand): Waardenburg syndrome type 2 (ORPHA:895, frequent); Waardenburg syndrome 2F (OMIM:619947, 3/6)
- EDN3 (endothelin 3): Waardenburg syndrome type 4B (OMIM:613265); Waardenburg-Shah syndrome (ORPHA:897, very frequent)
- TFAP2A (transcription factor AP-2 alpha): branchiooculofacial syndrome (OMIM:113620)
- WRN (WRN RecQ like helicase): Werner syndrome (ORPHA:902, very frequent)
- TYR (tyrosinase): Waardenburg syndrome type 2 (ORPHA:895, frequent)

Phenotype: White forelock
A triangular depigmented region of white hairs located in the anterior midline of the scalp.
Identifier: HP:0002211
Synonyms: Poliosis of anterior hair; Poliosis of forelock hair; White part of hair above forehead
Parent terms: is a Patchy hypopigmentation of hair
